Immotile Respiratory Cilia MP:0011649
Mus musculus, Enrichr library MGI Mammalian Phenotype Level 4 2024

Set type: genes associated with a phenotype
Resource: http://www.informatics.jax.org/

Genes (16):
- Dnai2 (dynein axonemal intermediate chain 2)
- Ap1b1 (adaptor protein complex AP-1, beta 1 subunit)
- Dnaaf5 (dynein, axonemal assembly factor 5)
- Dnaaf3 (dynein, axonemal assembly factor 3)
- Dnah11 (dynein, axonemal, heavy chain 11)
- Odad2 (outer dynein arm docking complex subunit 2)
- Dnah5 (dynein, axonemal, heavy chain 5)
- Daw1 (dynein assembly factor with WDR repeat domains 1)
- C1ORF127
- Dnaaf2 (dynein, axonemal assembly factor 2)
- Dnai1 (dynein axonemal intermediate chain 1)
- Spag17 (sperm associated antigen 17)
- Ccdc39 (coiled-coil domain containing 39)
- Pcsk5 (proprotein convertase subtilisin/kexin type 5)
- Odad3 (outer dynein arm docking complex subunit 3)
- Dnaaf4 (dynein axonemal assembly factor 4)
